# stratum fibrosum et griseum superficiale

Organism: Danio rerio
Source: Alliance of Genome Resources curated wild-type expression
Aspect: zebrafish anatomy

Layer of the optic tectum that is ventral to the stratum opticum and dorsal to the stratum griseum centrale, contains three sublaminae.  Has hypothalamic and retinal  inputs.

Genes expressed here (11):
- maoa (monoamine oxidase a): (Adult, RNA in situ) PMID:16917825
- gdnfa (glial cell derived neurotrophic factor a): (Adult, immunohistochemistry) PMID:18072082
- grm5a (glutamate metabotropic receptor 5a): (Adult, RNA in situ) PMID:23047810
- ppp1r1b (protein phosphatase 1, regulatory (inhibitor) subunit 1B): (Adult, immunohistochemistry) PMID:27540357
- grid2 (glutamate ionotropic receptor delta type subunit 2): (Adult, RNA in situ) PMID:17685489
- roraa (RAR-related orphan receptor A, paralog a): (Adult, RNA in situ) PMID:17685489
- inaa (internexin neuronal intermediate filament protein, alpha a): (Adult, immunohistochemistry) PMID:30387501
- pvalb7 (parvalbumin 7): (Adult, immunohistochemistry) PMID:19371731; (Adult, immunohistochemistry) PMID:31323192
- inab (internexin neuronal intermediate filament protein, alpha b): (Adult, immunohistochemistry) PMID:30387501
- kiss1ra (KISS1 receptor a): (Adult, immunohistochemistry) PMID:31471710
- pcdh19 (protocadherin 19): (Adult, RNA in situ) PMID:25612302

Identifier: ZFA:0001347
Synonyms: strata fibrosum et griseum superficiales
Parent terms: is a anatomical entity; is a portion of tissue; part of tectal neuropile
